Transcription factor: KLF10 (KLF transcription factor 10)
Species: Homo sapiens
Database: ChEA3, ARCHS4 co-expression library
Content: the 300 genes whose expression follows the factor's most closely across public RNA-seq samples

Co-expressed genes (300):
CSRNP1 NFKBIA ATF3 UBC BECN1P2 TRIB1 ZFP36 GADD45B EIF1 NR4A1 KLF6 NFKBIZ VN1R13P FOS SCG5 BHLHE40 SBDS CHMP1B DUSP1 ETS2 PPP1R15A BTG2 ZC3H12A GADD45A TIPARP
SERTAD1 MAP2K3 EGR2 IER2 EGR3 BTG3 DYNLT2 NR1D1 TMEM59 CD83 H3-3B DDIT3 PER1 NR4A3 ELAPOR1 SPRY2 CD99 IFRD1 NFKBID MTCO1P4 REL TMEM70 FOSB IRF2BP2 FOSL2
HBEGF RGPD5 H3P26 RNF19A JUNB SBDSP1 ELL2 GC CYSTM1 TM4SF1 NR4A2 NLRP3 CALM3 CRY1 ID2 ZBTB43 KPNB1 ANXA4 SLC30A8 PIM3 GCG SCGN CEBPD EGR1 SLC7A8
NFE2L2 ELF1 YPEL5 PNRC1 ZFAND5 NFIL3 PPP1R15B PAM RIPK2 TUBB TMED6 ADGRL1 ELF3 CXCL2 PABPN1 SGK1 CLPS CD44 CBX1 CD34 BCL6 TUBB3P2 ZFP36L1 H3-3A B3GNT5
CTRC SMARCA4 CLDN1 PLAUR SSBP3 DYNLT3 NIPSNAP1 TTR TMOD1 CHIAP1 PDK4 SGMS2 FOSL1 QPCT ITPRIP HIF1A XBP1 PNLIPRP1 FAM3B CELA3B CKAP5 SERPINI2 ERP27 MYADM ANXA7
AHR PNPLA8 KDM6B FBXL19 DHFR TNFRSF12A PLCG1 ERO1B RAB1A ZBTB21 PRSS3P2 YWHAE DUSP5 SERPINB8 VAPA IRAK2 BCAR3 SPTY2D1 FAM30B MAFB PRSS3 NLGN2 CFC1 TNPO2 SH2B3
CD302 SERPING1 CPA2 IFNGR2 GOLPH3 MARCKSL1 TACSTD2 CACNG7 ARID5A ACOT7 SIAH1P1 PRSS2 IGF2BP1 LSM14B ARC VN1R11P SERTAD2 PLEKHF2 PER2 SOX12 KLF4 DYNLL2 SERPINB1 CFTR TVP23B
PTPRE RPSA GATM OR2B7P PLK3 SPTAN1 MLLT1 EPCAM NUCKS1 TMEM176B GPX1P1 CIT SBF1 AGAP1 MCL1 FAM30C PCSK2 DUSP10 IER5 TENT5A RNF187 ARFGAP3 SYCN UBA52 PTP4A1
SMIM24 CTBS DUSP6 HERPUD1 LMNB1 C2CD4B HIVEP3 TBK1 GEM RIMS3 FXYD2 BZW1P2 PLK2 FAM131B GP2 BRSK2 CXCL16 SMARCC1 BTBD2 DNAJB9 LDLR CHGB PAFAH1B1 SELENOK CD74
TOR1AIP1 CELA3A CTRB1 RPS10 PRSS1 NXF1 HLA-DMA KIF3C AREG TSPAN31 MGAT3 CCDC182 MAP1LC3B SALL2 TMBIM4 SSR4 SCG2 GNB1 GPX3 LAPTM4A TAF7 PARP1 TUSC3 SREBF2 UCHL1
MYH10 NAA20 MEGF8 REG3G ATXN7L3 CRYBA2 PAICS GAD2 CHAF1A ADD2 PLA2G1B BASP1 UFM1 RPL35A ACVR2B HNRNPUL2 NELFB LINGO1 CPA1 EHMT2 PLSCR1 DNTTIP2 ABCC8 PELP1 OR11H5P
CD59 CLSTN1 GCH1 SPINK2 PIGA KIF5C RAB6B CELA2A NACC1 EGR4 STMN3 DBN1 SEPTIN3 RPS20 ZC3H7B NEDD9 EFNA1 AGPAT1 BRSK1 KLF9 TICAM1 SV2A MAP3K8 TLE5 SPTBN2
